Paracoccidioidomycosis
Homo sapiens, Enrichr library Rare Diseases AutoRIF ARCHS4 Predictions

Set type: genes associated with a disease
Resource: https://amp.pharm.mssm.edu/geneshot/

Genes (200):
ACSL1, ADA2, ADAM8, ADGRE2, ADGRE5, ADORA2A, AMPD3, ANXA11, AOAH, AP5B1, APOBR, APOL3, AQP9, ARAP1, ARHGAP27, ARHGAP30, ARRB2, BCL3, C1QC, C3AR1, C5AR1, CASP4, CASP5, CCR1, CCR5,
CCRL2, CD14, CD274, CD4, CD40, CD53, CD68, CEBPB, CLEC4E, CREG1, CSF1R, CSF2RB, CSK, CTSH, CTSS, CTSZ, CXCL16, CYBA, CYBB, CYTH1, CYTH4, DHX58, DOCK2, EFHD2, EHBP1L1,
EHD1, ELF4, ELL, EMILIN2, FCER1G, FCGRT, FERMT3, FGR, FMNL1, GBP2, GMIP, GNAI2, GPR132, GPR84, GPSM3, GRAMD1A, GRN, HCK, HCLS1, HELZ2, HK3, HLA-A, HLA-B, HLA-DRB1, HLA-E,
ICAM1, IFI30, IFNGR2, IL10RA, IL17RA, IL1RN, IL6R, IRF1, IRF5, IRF9, ITGAM, ITGAX, KCNQ1, LAP3, LAPTM5, LCP1, LCP2, LGALS9, LILRA6, LILRB1, LILRB2, LILRB3, LILRB4, LITAF, LRRC25,
LSP1, LYN, MAN2B1, MAPKAPK2, MGAT1, MMP19, MOB3C, MPEG1, MSC, MVP, MX2, MYD88, MYO1F, MYO1G, MYO9B, NADK, NCF1, NCF1B, NCF1C, NCF2, NCF4, NCKAP1L, NFAM1, NFKB1, NFKB2,
NFKBIE, NINJ1, NOD2, NPL, OGFR, OSCAR, PARP10, PARP12, PIK3AP1, PIK3R5, PILRA, PIM3, PLAUR, PLCB2, PLEK, PLEKHO1, PLEKHO2, PPM1M, PPP1R18, PRKCD, PSAP, PTAFR, PTPN6, RAPGEF1, RASSF5,
RELB, RHOG, RIN3, RNF19B, RPS6KA1, SBNO2, SECTM1, SH3BP1, SIGLEC1, SIGLEC9, SIRPA, SLAMF7, SLC15A3, SLC2A6, SLC43A2, SMAP2, SPI1, SQOR, STAT5A, STAT6, STK40, STX11, STXBP2, SUSD6, TAP1,
TBXAS1, TCIRG1, TGFB1, THEMIS2, TICAM1, TLR2, TLR8, TMEM127, TNFAIP2, TNFAIP8, TNFRSF14, TNFRSF1B, TNIP1, TOM1, TRAF1, TRIM25, TYMP, TYROBP, UNC93B1, VASP, VAV1, VSIR, WAS, WIPF1, ZC3H12A
